Organism: Homo sapiens
Source: Probes & Drugs

Targets (7):
- HDAC8 (histone deacetylase 8): biochemical pActivity 6.13
- HDAC1 (histone deacetylase 1): biochemical pActivity 6.88
- HDAC6 (histone deacetylase 6): biochemical pActivity 7.66
- HDAC4 (histone deacetylase 4): biochemical pActivity 4.71
- HDAC3 (histone deacetylase 3): biochemical pActivity 6.82
- HDAC2 (histone deacetylase 2): biochemical pActivity 6.34
- ALOX5 (arachidonate 5-lipoxygenase): cellular pActivity 4.92

Compound: N-Hydroxy-3-phenyl-acrylamide
